HINT1
Homo sapiens, miEAA, NPInter mature

microRNAs (31):
hsa-miR-1243, hsa-miR-1299, hsa-miR-136-3p, hsa-miR-140-3p, hsa-miR-141-3p, hsa-miR-15b-3p, hsa-miR-183-3p, hsa-miR-190b-5p, hsa-miR-2116-3p, hsa-miR-216a-3p, hsa-miR-216b-5p, hsa-miR-302c-3p, hsa-miR-3143, hsa-miR-3152-3p, hsa-miR-424-3p, hsa-miR-4269, hsa-miR-4302, hsa-miR-4317, hsa-miR-515-3p, hsa-miR-519e-3p, hsa-miR-526b-3p, hsa-miR-539-5p, hsa-miR-545-3p, hsa-miR-574-3p, hsa-miR-578,
hsa-miR-595, hsa-miR-606, hsa-miR-648, hsa-miR-653-5p, hsa-miR-744-3p, hsa-miR-875-3p
